Organism: Mus musculus
Source: Rat Genome Database disease ontology annotations
Evidence codes: IAGP association of genotype and phenotype; ISO sequence orthology

Genes annotated directly (4):
- Fbxo38 (F-box protein 38): ISO from ClinVar PMID:16199547
- Hspb1 (heat shock protein family B (small) member 1): ISO from ClinVar PMID:18344398
- Hspb8 (heat shock protein family B (small) member 8): IAGP from MouseDO; ISO from CTD; ISO from OMIM; 1 more
- Mpz (myelin protein zero): ISO from ClinVar PMID:10071056

Disease: autosomal dominant distal hereditary motor neuronopathy 2
An autosomal dominant distal hereditary motor neuronopathy that is characterized by onset of slowly progressive distal limb weakness and atrophy with onset between 15 to 25 years of age and that has material basis in heterozygous mutation in the gene encoding heat-shock 22-kD protein-8 (HSPB8) on chromosome 12q24.
Identifier: DOID:0111206
Synonyms: autosomal dominant adult spinal muscular atrophy IIA; Charcot-Marie-Tooth disease, spinal, IIA; DHMN2A; distal hereditary motor neuronopathy type 2; distal hereditary motor neuronopathy type 2A; distal hereditary motor neuronopathy, type IIA
Parent terms: is a Charcot-Marie-Tooth disease type 2; is a autosomal dominant distal hereditary motor neuronopathy
